GO term: ferredoxin-NAD+ reductase activity
Species: Schizosaccharomyces pombe
Database: Gene Ontology annotations
Description: Catalysis of the reaction: 2 reduced [2Fe-2S]-[ferredoxin] + NAD+ + H+ = 2 oxidized [2Fe-2S]-[ferredoxin] + NADH.
Identifier: GO:0008860
Synonyms: ferredoxin-NAD reductase activity
Parent terms: is a ferredoxin-[NAD(P)H] reductase activity
Aspect: molecular function
Evidence codes: IDA direct assay

Genes annotated directly (1):
- arh1 (mitochondrial): enables, IDA PMID:18399988
